P2Y purinoceptor (P2RY)
Therapeutic Target Database, literature-reported target

Synonyms: Platelet adenosine diphosphatereceptor; P2Y receptor; Adenosine diphosphate (ADP) receptor; Adenosine 5'-Diphosphate Receptor; ADP receptor
Class: GPCR rhodopsin

Drugs by highest clinical status
Investigative: Adenosine-5'-O-(2-thiodiphosphate) (agonist)
